GPRIN2 (Homo sapiens): relations recorded in curated interaction databases

GPRIN2 interacts with ANKS1A (BioGRID) [PMID 32296183]; BCAP31 (BioGRID) [PMID 25416956]; CYSRT1 (BioGRID) [PMID 32296183]; DYNLL1 (BioGRID) [PMID 32296183]; DYNLL2 (IntAct/BioGRID/HPRD) [PMID 16189514, 25416956, 31515488]; FRS3 (BioGRID) [PMID 32296183]; HAPLN2 (BioGRID) [PMID 32296183]; HTR4 (IntAct/BioGRID) [PMID 28298427]; KRTAP10-3 (BioGRID) [PMID 25416956]; KRTAP10-5 (BioGRID) [PMID 32296183]; KRTAP10-8 (BioGRID) [PMID 32296183]; KRTAP12-1 (BioGRID) [PMID 25416956, 32296183]; KRTAP12-2 (BioGRID) [PMID 32296183]; KRTAP12-4 (BioGRID) [PMID 32296183]; KRTAP4-12 (IntAct/BioGRID/HPRD) [PMID 16189514]; KRTAP4-7 (BioGRID) [PMID 25416956]; LNP1 (BioGRID) [PMID 32296183]; MDFI (IntAct/BioGRID/HPRD) [PMID 16189514]; OTX1 (BioGRID) [PMID 32296183]; PLSCR1 (IntAct/BioGRID/HPRD) [PMID 16189514]; RHOU (BioGRID) [PMID 26598620]; SFN (IntAct/BioGRID/HPRD) [PMID 15778465, 16189514]; SPRY2 (IntAct/BioGRID/HPRD) [PMID 16189514]; TRIM55 (BioGRID) [PMID 31391242]; TRIM63 (BioGRID) [PMID 31391242].
GPRIN2 interacts with TRIP13 (IntAct/BioGRID/HPRD) [PMID 16189514]; YWHAE (IntAct/BioGRID/HPRD) [PMID 16189514].